# Atrial fibrillation familial

Organism: Homo sapiens
Source: Enrichr library Rare Diseases GeneRIF ARCHS4 Predictions
Set type: genes associated with a disease
Resource: https://www.ncbi.nlm.nih.gov/gene/about-generif

Genes (200):
CTNNA3, WI2-1896O14.1, SMYD1, MYH7B, LAMA2, MYO18B, ASB10, SLC41A1, TNNI3, GYS1, PDLIM5, KLHL31, SRL, PDE4DIP, FBXO40, NFE2L1, MYH7, S100A1, ALPK3, ANKRD1, OBSCN, TPCN1, AC013461.1, NRAP, ADCY6,
SYNPO, SORBS1, PRKACA, GOT1, CKM, DES, NEBL, MYL4, MYH6, HSPB6, HSPB8, ITGB1BP2, RHOQ, CYP2J2, NPY6RP, RP11-415I12.2, OGDH, LDHD, POPDC2, TRDN, XIRP2, PRSS44P, RYR2, ANKRD2, POPDC1,
MYPN, TSPAN9, MLIP, PRSS42P, NKX2-5, NUCB1, USP13, CASQ2, SAMD4A, SMPX, UNC45B, ADPRHL1, DUSP3, TNNC1, ATP2A2, SMTNL2, SGCA, SMCO1, SHISA4, LDB3, MYO18A, TBX5, ESRRA, RBM24, LAMB2,
CSRP3, PLPP7, HSPB7, ACO2, HRC, NMRK2, PGM1, GSN, TNS2, NEXN, PGAM2, KLHL38, DCAF6, MYOZ2, LMOD2, FXYD1, CSDC2, OPTN, STYXL2, SCN5A, RRAD, TCAP, JPH2, SLC4A3, MYL3,
MAOB, FABP3, MYL2, TNS1, SPEG, MB, SNTA1, MYL9, PROB1, TNNT2, FHL1, KIF1C, ADSS1, PEBP4, HADHB, MYOM2, COX6A2, STBD1, ALPK2, ACTN2, TECRL, RPL3L, TOM1L2, LRRC39, PLN,
CMYA5, ASB2, MAPKAPK2, PTP4A3, PPP1R3A, SH3RF2, TCEA3, SYNM, CKMT2, CORO6, PERM1, CH17-472G23.4, DHRS7C, C14orf180, CPT1B, MRAS, KIF13A, PALM2AKAP2, KCNIP2, PDLIM3, HHATL, SVIL, C10orf71, ZBTB47, PGM5,
ABLIM1, HSPB3, SH3BGR, TMOD1, PLEKHM2, MYOM1, PKP2, TTN, CAND2, ADCY5, LRRC14B, MAP4, PPP1R3C, SLC25A4, PACSIN3, HSPB2-C11orf52, ENO3, MYL7, MYOM3, COQ8A, TXLNB, TRIM54, SPHKAP, CRIP2, TRIM63,
KLF9, HJV, APOBEC2, GPD1L, SORBS2, ACADVL, FITM1, XIRP1, MYZAP, CRAT, LIMS2, MFN2, SGCG, LRRC2, SYNPO2L, FYCO1, TACC2, MYOCD, FHL2, FHOD3, CLIC5, TNNI3K, MYBPC3, PPP1R12B, ITGA7
